Organism: Homo sapiens
Source: DisGeNET, all sources
Class: Finding

Score 0.1 to 0.3 (43):
ACVR1, ACAN, ARCN1, ARSB, ATP7A, COL2A1, COL11A2, CSF1R, CTNS, GALNS, GLB1, HSPG2, LIFR, LMNA, LRP5, MATN3, MMP2, MMP9, MMP13, PCYT1A, PITX1, RMRP, SFRP4, SRP54, CCN6,
TRIP11, ABCC9, ZMPSTE24, SBDS, DYM, ANKH, WDR19, XYLT1, DDRGK1, GNPTAB, EFL1, DYNC2H1, ALG9, SLC39A13, CANT1, B3GALT6, DNAJC21, NSMCE2

Disease: Metaphyseal widening
UMLS: C1849039
